Organism: Caenorhabditis elegans
Source: WormEnrichr library GO Biological Process GeneRIF
Set type: genes linked to the term through PubMed papers that mention both

Genes (11):
- apl-1 (Amyloid-beta-like protein)
- casy-1 (Calsyntenin C-terminal domain-containing protein;Secreted calsyntenin-1)
- crh-1 (CREB homolog crh-1)
- dbl-1 (Protein dbl-1)
- egl-30 (Guanine nucleotide-binding protein subunit alpha)
- gcy-28 (Receptor-type guanylate cyclase gcy-28)
- glr-1 (Glutamate receptor 1)
- hsf-1 (Heat shock transcription factor hsf-1)
- nmr-1 (LITAF domain-containing protein)
- sra-11 (Serpentine receptor class alpha-11)
- unc-43 (Calcium/calmodulin-dependent protein kinase II association-domain domain-containing protein;Calcium/calmodulin-dependent protein kinase type II)

Gene set: olfactory learning (GO:0008355)
